Curated Gene Ontology annotations of one organism
Evidence codes: ISS sequence or structural similarity

sterol 14-demethylase activity (molecular function, GO:0008398)
- ORF1 (Sterol 14-alpha demethylase): enables, ISS

Organism: Pyrenophora dematioidea
